peptidyl-tyrosine dephosphorylation
Candida tropicalis MYA-3404, Gene Ontology annotations

The removal of phosphoric residues from peptidyl-O-phospho-tyrosine to form peptidyl-tyrosine.

Identifier: GO:0035335
Parent terms: is a protein dephosphorylation
Aspect: biological process
Evidence codes: IEA electronic annotation

Genes annotated directly (1):
- PTP3 (tyrosine protein phosphatase): acts upstream of or within, IEA
